NMDA glutamate receptor activity
Homo sapiens, Harmonizome dataset GO Molecular Function Annotations 2025

Link: http://amigo.geneontology.org/amigo/term/GO:0004972
Set type: molecular function
Association: gene-molecular function associations from curated gene annotations
Measurement: association by literature curation

Genes (7):
GRIN2D GRIN2A GPRIN1 GRIN3B GRIN2B GRIN2C GRIN3A
